# regulation of potassium ion transmembrane transport

Organism: Bos taurus
Source: Gene Ontology annotations
Aspect: biological process
Evidence codes: IBA biological aspect of ancestor; IEA electronic annotation; ISS sequence or structural similarity

Any process that modulates the frequency, rate or extent of potassium ion transmembrane transport.

Genes annotated directly (6):
- DPP6 (dipeptidyl peptidase like 6): involved in, ISS; IBA; IEA
- GNB2 (G protein subunit beta 2): involved in, ISS; IEA
- KCNAB1 (potassium voltage-gated channel subfamily A regulatory beta subunit 1): involved in, IBA
- KCNAB2 (potassium voltage-gated channel subfamily A regulatory beta subunit 2): involved in, ISS; IBA
- KCNIP3 (potassium voltage-gated channel interacting protein 3): involved in, IBA; IEA; ISS
- KCNIP4 (potassium voltage-gated channel interacting protein 4): involved in, IBA

Genes annotated directly: involved in, IEA (4):
- KCNG3 (potassium voltage-gated channel modifier subfamily G member 3)
- KCNH2 (potassium voltage-gated channel subfamily H member 2)
- KCNS1 (potassium voltage-gated channel modifier subfamily S member 1)
- KCNS2 (potassium voltage-gated channel modifier subfamily S member 2)

Further genes annotated to more specific terms (10):
KCNQ1, NEDD4, NPPA, FHL1, WNK4, IGF1, AKAP6, ATP1B3, KCNRG, NEDD4L

Identifier: GO:1901379
Synonyms: regulation of potassium ion membrane transport
Parent terms: is a regulation of potassium ion transport; is a regulation of monoatomic cation transmembrane transport
Regulates: regulates potassium ion transmembrane transport
Child terms with annotated genes: negative regulation of potassium ion transmembrane transport (5); positive regulation of potassium ion transmembrane transport (6); regulation of potassium ion import (1); regulation of potassium ion export across plasma membrane (5)
